Organism: Mus musculus
Source: TFLink, small- and large-scale evidence

Targets (37):
- Trim50 (tripartite motif-containing 50)
- Czib (CXXC motif containing zinc binding protein)
- Zfp414 (zinc finger protein 414)
- Fkbp4 (FK506 binding protein 4)
- Csn1s2a (casein alpha s2-like A)
- Hspe1 (heat shock protein 1 (chaperonin 10))
- Stard10 (StAR related lipid transfer domain containing 10)
- Rnf215 (ring finger protein 215)
- Cse1l (chromosome segregation 1 like)
- Luzp4 (leucine zipper protein 4)
- Coxfa4 (cytochrome c oxidase associated subunit FA4)
- Rbsn (rabenosyn, RAB effector)
- Acot7 (acyl-CoA thioesterase 7)
- BC024978
- Col3a1 (collagen, type III, alpha 1)
- Trrap (transformation/transcription domain-associated protein)
- St13 (suppression of tumorigenicity 13)
- Phf14 (PHD finger protein 14)
- Aldh1a2 (aldehyde dehydrogenase family 1, subfamily A2)
- Ccdc117 (coiled-coil domain containing 117)
- Dnaja1 (DnaJ heat shock protein family (Hsp40) member A1)
- Setx (senataxin)
- Hspa8 (heat shock protein family A (Hsp70) member 8)
- Hsp90aa1 (heat shock protein 90, alpha (cytosolic), class A member 1)
- Rsrp1 (arginine/serine rich protein 1)
- Hnrnpa2b1 (heterogeneous nuclear ribonucleoprotein A2/B1)
- Hsp90ab1 (heat shock protein 90 alpha (cytosolic), class B member 1)
- Gnptg (N-acetylglucosamine-1-phosphotransferase, gamma subunit)
- Uspl1 (ubiquitin specific peptidase like 1)
- Xpnpep3 (X-prolyl aminopeptidase 3, mitochondrial)
- Homez (homeodomain leucine zipper-encoding gene)
- Zfp532 (zinc finger protein 532)
- Mrps18c (mitochondrial ribosomal protein S18C)
- Stip1 (stress-induced phosphoprotein 1)
- Hspd1 (heat shock protein 1 (chaperonin))
- Notch1 (notch 1)
- Hsph1 (heat shock 105kDa/110kDa protein 1)

Transcription factor: Hsf2 (heat shock factor 2)
